# ZNF280B

Organism: Homo sapiens
Source: miEAA, miRTarBase mature

microRNAs (63):
hsa-let-7d-5p, hsa-let-7f-5p, hsa-miR-106b-5p, hsa-miR-10a-5p, hsa-miR-10b-5p, hsa-miR-132-3p, hsa-miR-17-5p, hsa-miR-194-5p, hsa-miR-202-3p, hsa-miR-20a-5p, hsa-miR-20b-3p, hsa-miR-20b-5p, hsa-miR-212-3p, hsa-miR-3137, hsa-miR-329-3p, hsa-miR-339-5p, hsa-miR-342-3p, hsa-miR-362-3p, hsa-miR-377-3p, hsa-miR-3976, hsa-miR-4317, hsa-miR-4421, hsa-miR-4659a-3p, hsa-miR-4659b-3p, hsa-miR-4681,
hsa-miR-4725-5p, hsa-miR-4786-5p, hsa-miR-4789-3p, hsa-miR-5011-5p, hsa-miR-511-3p, hsa-miR-519d-3p, hsa-miR-520f-5p, hsa-miR-548a-3p, hsa-miR-548ae-3p, hsa-miR-548ah-3p, hsa-miR-548aj-3p, hsa-miR-548am-3p, hsa-miR-548aq-3p, hsa-miR-548ar-3p, hsa-miR-548az-3p, hsa-miR-548c-3p, hsa-miR-548e-3p, hsa-miR-548f-3p, hsa-miR-548j-3p, hsa-miR-548x-3p, hsa-miR-555, hsa-miR-5699-3p, hsa-miR-593-3p, hsa-miR-661, hsa-miR-6742-3p,
hsa-miR-676-5p, hsa-miR-6799-5p, hsa-miR-6818-3p, hsa-miR-6826-5p, hsa-miR-6861-5p, hsa-miR-6875-3p, hsa-miR-6895-3p, hsa-miR-7110-3p, hsa-miR-769-5p, hsa-miR-8064, hsa-miR-8485, hsa-miR-877-5p, hsa-miR-93-5p
